# vesicle-mediated transport

Organism: Sus scrofa
Source: Gene Ontology annotations
Aspect: biological process
Further genes annotated only to more specific terms: 562
Evidence codes: IBA biological aspect of ancestor; IEA electronic annotation; ISS sequence or structural similarity

A cellular transport process in which transported substances are moved in membrane-bounded vesicles; transported substances are enclosed in the vesicle lumen or located in the vesicle membrane. The process begins with a step that directs a substance to the forming vesicle, and includes vesicle budding and coating. Vesicles are then targeted to, and fuse with, an acceptor membrane.

Genes annotated directly (2):
- MLC1 (modulator of VRAC current 1): involved in, ISS
- POPDC1 (popeye domain cAMP effector 1): involved in, ISS; IEA

Genes annotated directly: involved in, IEA (161):
SCFD1, ENPP2, A0A4X1SMP0, RAB32, CD6, ACKR4, FUZ, GGA3, CLTC, HPS4, AP2M1, VAMP4, VPS33A, CNIH3, AP2S1, STX16, ENPP1, SFT2D2, RAB11FIP3, MON1B, COPG1, STXBP2, AP2A2, BET1, LRP10,
STX1B, RAB29, SPIRE2, SPTBN2, STX17, GOLT1B, RAB38, GOSR2, TRAPPC4, CD163, MEGF6, PRICKLE1, VPS39, AP1M2, RIN2, MEGF10, TBC1D4, SNX17, LOC110258535, STX2, AP3D1, AP4E1, STX1A, AP1M1, TGFBRAP1,
AP1S2, LRP3, SSC5D, LOC100627089, AP2A1, COPB2, RABEP1, SEC22B, CHMP7, KIF3B, TSNARE1, INTU, RABGEF1, STX7, LYN, VTI1B, COPB1, VPS41, STX19, VAMP3, CHMP1A, VTN, VPS54, CD44, A0A5G2R6E5,
STX5, STX3, STX10, GAPVD1, STAB1, LOC100521743, TBC1D12, SCARF1, A0A286ZUU1, LDLRAD3, VAMP7, CLTB, VPS33B, COPA, YIPF1, STX6, A0A8W4FP70, YIPF2, VPS11, AP3M2, VPS53, LRP8, GOLT1A, AP4M1, CLTA,
RIN3, RAB11FIP2, RINL, CD320, VAMP2, A0A287AJS7, LRRK2, COPG2, AP1B1, STXBP3, CNIH1, VPS18, GGA2, LDLRAD1, A0A287AM38, SCART1, TBC1D8B, CNIH4, ENDOU, STXBP1, SFT2D1, SPIRE1, MARCO, VAMP5, STX12,
STX11, MON1A, A0A8W4FEE8, MYO5B, A0A4X1TT69, SCARF2, TBC1D20, GGA1, A0A287A4N3, VPS9D1, AP4B1, AP3B1, AP1G2, AP2B1, VPS4A, YKT6, LRP6, RAB11A, STX4, HPS1, COPZ1, A0A8W4FLU3, AP3M1, HCK, AP1S1,
TBC1D23, SSC4D, VAMP1, APOBR, AP1G1, AP3B2, ILDR1, VTI1A, VAMP8, OLR1, SFT2D3

Genes annotated directly: involved in, IBA (60):
- RAB42 (RAB42, member RAS oncogene family)
- SYT5 (synaptotagmin 5)
- SYT4 (synaptotagmin 4)
- RAB6B (RAB6B, member RAS oncogene family)
- KIF1C (kinesin family member 1C)
- SYT3 (synaptotagmin 3)
- SYT2 (synaptotagmin 2)
- RASEF (RAS and EF-hand domain containing)
- IQSEC2 (IQ motif and Sec7 domain ArfGEF 2)
- RAB39A (RAB39A, member RAS oncogene family)
- MAPK8IP3 (mitogen-activated protein kinase 8 interacting protein 3)
- RAB22A (RAB22A, member RAS oncogene family)
- SYT1 (synaptotagmin 1)
- ARL14 (ADP ribosylation factor like GTPase 14)
- CYTH3 (cytohesin 3)
- LOC100625711
- ARFGEF1 (ADP ribosylation factor guanine nucleotide exchange factor 1)
- CHM (CHM Rab escort protein)
- ARL5B (ADP ribosylation factor like GTPase 5B)
- TRIM23 (tripartite motif containing 23)
- ARL4D (ADP ribosylation factor like GTPase 4D)
- RAB17 (RAB17, member RAS oncogene family)
- TMED8 (transmembrane p24 trafficking protein family member 8)
- SYT12 (synaptotagmin 12)
- UEVLD (UEV and lactate/malate dehyrogenase domains)
- SYT13 (synaptotagmin 13)
- RAB14 (RAB14, member RAS oncogene family)
- SYT10 (synaptotagmin 10)
- PSD2 (pleckstrin and Sec7 domain containing 2)
- TVP23A (trans-golgi network vesicle protein 23 homolog A)
- IQSEC1 (IQ motif and Sec7 domain ArfGEF 1)
- RAB4A (RAB4A, member RAS oncogene family)
- RAB1A (RAB1A, member RAS oncogene family)
- NECAP2 (NECAP endocytosis associated 2)
- AP4S1 (adaptor related protein complex 4 subunit sigma 1)
- ARFGEF3 (ARFGEF family member 3)
- CYTH4 (cytohesin 4)
- IFT27 (intraflagellar transport 27)
- RAB2B (RAB2B, member RAS oncogene family)
- RAB39B (RAB39B, member RAS oncogene family)
- ARL5A (ADP ribosylation factor like GTPase 5A)
- RAB5C (RAB5C, member RAS oncogene family)
- ARF1 (ADP ribosylation factor 1)
- ARF6 (ADP ribosylation factor 6)
- PSD3 (pleckstrin and Sec7 domain containing 3)
- A0A8W4FQS5
- RAB6A (RAB6A, member RAS oncogene family)
- FBXO8 (F-box protein 8)
- RAB30 (RAB30, member RAS oncogene family)
- GDI2 (GDP dissociation inhibitor 2)
- PLEKHJ1 (pleckstrin homology domain containing J1)
- BLOC1S5 (biogenesis of lysosomal organelles complex 1 subunit 5)
- PSD (pleckstrin and Sec7 domain containing)
- SYT9 (synaptotagmin 9)
- IQSEC3 (IQ motif and Sec7 domain ArfGEF 3)
- RAB36 (RAB36, member RAS oncogene family)
- RAB4B (RAB4B, member RAS oncogene family)
- CHML (CHM like Rab escort protein)
- ARL6 (ADP ribosylation factor like GTPase 6)
- SYT8 (synaptotagmin 8)

Genes annotated directly: involved in, IBA; IEA (4):
- ARF2 (ADP-ribosylation factor 2)
- ARF4 (ADP ribosylation factor 4)
- CRACR2A (calcium release activated channel regulator 2A)
- RAB44 (RAB44, member RAS oncogene family)

Genes annotated directly: involved in, IEA; IBA (9):
A0A8D0PG71, AP1S3, AP3S1, AP3S2, CCZ1, RAB1B, SCFD2, VPS45, ZFYVE27

Identifier: GO:0016192
Synonyms: vesicle transport; vesicular transport
Parent terms: is a transport; is a cellular process
Child terms with annotated genes: exocytosis (138); receptor-mediated endocytosis (107); vesicle budding from membrane (46); vesicle fusion (64); endosome to lysosome transport (29); endosomal transport (180); vesicle cargo loading (15); SNARE complex disassembly (3); retrograde transport, plasma membrane to Golgi (2); transcytosis (10); late endosome to vacuole transport (17); Golgi vesicle transport (220); plasma membrane to endosome transport (6); multivesicular body sorting pathway (25); vesicle uncoating (5); caveolin-mediated endocytosis (1); vesicle-mediated cholesterol transport (5); lysosome to ER cholesterol transport (4); vesicle-mediated transport to the plasma membrane (90); neurotransmitter receptor transport postsynaptic membrane to endosome (2); vesicle-mediated transport in synapse (99); mitochondrion-derived vesicle mediated transport (2)
